# norsolorinic acid ketoreductase activity

Organism: Aspergillus nidulans FGSC A4
Source: Gene Ontology annotations
Aspect: molecular function
Evidence codes: IEA electronic annotation; ISS sequence or structural similarity

Catalysis of the reaction: (1'S)-averantin + NADP+ = norsolorinic acid + NADPH.

Genes annotated directly (1):
- stcE: enables, IEA; ISS

Identifier: GO:0140393
Parent terms: is a ketoreductase activity
